Organism: Mus musculus
Source: CellMarker 2.0
Tissue: Undefined
Condition: normal

Marker genes (21):
- Bcl-6: company (PMID )
- Cd180 (CD180 antigen): company (PMID )
- Cd86 (CD86 antigen): company (PMID )
- Pax5 (paired box 5): company (PMID )
- Ikzf1 (IKAROS family zinc finger 1): reported as Ikaros; company (PMID )
- Ighd (immunoglobulin heavy constant delta): reported as IgD; company (PMID )
- Cd69 (CD69 antigen): company (PMID )
- Fcer1g (Fc receptor, IgE, high affinity I, gamma polypeptide): reported as CD23; company (PMID )
- Cd81 (CD81 antigen): company (PMID )
- Il2ra (interleukin 2 receptor, alpha chain): reported as CD25; company (PMID )
- Igkv14-126 (immunoglobulin kappa variable 14-126): reported as IgM; company (PMID )
- Cd22 (CD22 antigen): company (PMID )
- Ebf1 (early B cell factor 1): company (PMID )
- Scarb1 (scavenger receptor class B, member 1): reported as CD36; company (PMID )
- Cd24a (CD24a antigen): company (PMID )
- Cd80 (CD80 antigen): company (PMID )
- Cd40 (CD40 antigen): company (PMID )
- Ms4a1 (membrane-spanning 4-domains, subfamily A, member 1): company (PMID )
- Foxo1 (forkhead box O1): company (PMID )
- Cr2 (complement receptor 2): reported as CD21, CD35; company (PMID )
- CD252: company (PMID )

Cell type: Follicular B cell, Undefined
Cell Ontology: CL:0000843
